Organism: Homo sapiens
Source: ChEA3 tissue library, upper GI
Content: genes co-expressed with the factor in samples of this tissue

Co-expressed genes (300):
CCNA2, NUF2, PRC1, CDC20, TOP2A, RUMY3, KIF14, CENPF, HJURP, UBE2C, CCNB1, CKS1B, DLGAP5, DEPDC1, DEPDC1B, CKS2, HMGN2, BIRC5, ASPM, CDK1, GAS2L3, SGO2, PTTG1, ARHGAP11A, PSRC1,
KIF11, CENPE, CKAP2L, KIF22, TROAP, PIMREG, SMC4, KIF23, MKI67, NUSAP1, HMMR, HMGB2, UBE2T, NDC80, CKAP2, ECT2, KIF20A, UBE2S, ARL6IP1, MELK, LMNB2, BUB1, RDM1, NHLRC1, KNSTRN,
CCNB2, MAD2L1, BUB1B, ARHGAP19, ATAD2, TPX2, MZT1, OIP5, TICRR, NCAPG, PKN3, MXD3, CIT, KIF2C, SPAG5, SPC24, KNL1, HMGN2P4, CENPL, H4C3, CDCA8, PTX3, HMGB1, KIF4A, CTD-2651C21.3,
KIF18A, CDCA4, NCAPH, AURKA, ANLN, RAD51AP1, TYRP1, TMPO, YWHAZP6, TACC3, NEK2, AC243687.1, KIF4B, TUBB, ITFG2, SPDL1, KIF18B, RP1-121G13.3, KCTD9, HNRNPA2B1, EEF1A1P36, H2AZ2, PBK, NUCLEOLINP1, H2AZ1,
MYL12BP2, RPL9P31, CDKN3, BARD1, SKA3, ZMYM1, NXT1P1, GTSE1, PGBD1, DIAPH3, RUMY1, NDUFB4P1, RP13-1032I1.10, RPA4, EXO1, CTD-3066C23.1, KPNA2, CDKN2C, CKAP5, GCM2, ANP32E, MGME1, USP1, SLC25A39P1, RAN,
PAMR1, RP11-417L14.1, DDO, PPIAP11, RP11-1042B17.2, DBF4, LGALS1, CDCA2, TRIM59, CIP2A, TUBA1B, SACK1D, KIFC1, C14orf93, PLK1, KRTAP5-4, RACGAP1, ZNF48, MYBL1, HMGB3, RP11-144L1.8, CNTN6, CDCA3, CH17-264B6.4, USP13,
ASS1P2, SPC25, AC093716.1, HARBI1, SAPCD2, CDC25B, RRAS2, KIF20B, RAD21, CTD-2528L19.3, COL11A1, POLQ, RPL7P31, PPP1CA, RP11-644F5.17, PROX2, CH17-296N19.1, PRR11, AC008280.1, ID2, RBBP5, F2R, FEN1, RPL32P26, NPM1P9,
TMEM237, PFN4, FAM178B, KRR1, TMEM100, ZBTB12, ARHGAP19-SLIT1, NCAPD2, APOLD1, RP11-603J24.9, C21orf58, SMOX, RP11-781E19.1, SEPTIN14P12, PARPBP, PHGDH, RFC3, KIF15, OTX2, BARX1, CDCA5, RP11-218F4.2, MYL12AP1, PIF1, CENPO,
SHCBP1, H2AX, CTC-512J14.1, AC108868.3, MCTS2, SEPHS1, RP11-587D21.1, CLN6, HTR1D, HNRNPCP1, UNC45B, AC107982.4, RPS27P18, RP11-762H8.2, RP11-383G10.3, MID1, ETV3, FAM209B, DDX47, MRPL12, RP11-457M11.6, PATL1, FOXN4, HOXA13, NTM,
SCARA3, RP11-156G14.6, XRCC6P1, C1QTNF5, EXOC7, SRFBP1, CBY2, RPS3AP12, CT45A11P, CANT1, CBX1P3, C1DP2, RPS12P2, RAB8A, CSE1L, MAGOHB, FOXB2, RP11-302I18.1, RPS26P21, RRM1, CAMK2A, MYC, GUCY1B2, RRM2, PHF12,
ZWINT, POC5, CEP55, PMS2P7, ZNF668, CRTAP, JMJD7, LRRC53, PABIR2, ZSWIM2, SHLD2P1, ESCO2, MRPL37, KMT5A, VRK1, FANCI, JPT1, XRCC4, RALY, YY2, TGIF2-RAB5IF, GPX8, TWIST2, NLRP5, PWP2,
SERPINH1, DROSHA, NUCKS1, MAP10, PARS2, RP11-203I16.7, SPIN4, TUBAP2, TMPRSS7, HMGB1P10, GINS1, HNRNPA1P36, RP4-612B18.1, RBMX2P5, ICE1, RUMY4, ZW10, SLFN12, SLC51B, ANAPC11, PHF19, TUBB4B, WRAP53, HNRNPA1, VPS37A

Transcription factor: CENPA (centromere protein A)
